# outer plaque of mitotic spindle pole body

Organism: Candida parapsilosis CDC317
Source: Gene Ontology annotations
Aspect: cellular component
Evidence codes: IEA electronic annotation

One of three laminate structures that form the mitotic spindle pole body; the outer plaque is in the cytoplasm.

Genes annotated directly (1):
- TUB4 (gamma-tubulin): located in, IEA

Identifier: GO:0061499
Parent terms: is a outer plaque of spindle pole body; part of mitotic spindle pole body
